DGIdb Drug Targets 2026
Organism: Homo sapiens
Source: Harmonizome
Sets of proteins targeted by drugs by data aggregation

THUNBERGINOL E: BRCA1, ATAD5
DIFLUPREDNATE: NR3C1, NPSR1, AR
ANISOMYCIN: PAX8, SMAD3, ATAD5, IDH1, NFE2L2
APNEA: ADORA3, ADORA2A
  Lack of breathing with no movement of the respiratory muscles and no exchange of air in the lungs. This term refers to a disposition to have recurrent episodes of apnea rather than to a single event. (Human Phenotype Ontology, HP_0002104)
CHOLESTYRAMINE RESIN: CYP27A1, APOB, LDLR
L-CCG-I: GRM6, GRM8, GRM7, GRM3, GRM2, APEX1
SAFOTIBANT: BDKRB1
MOFEGILINE: AOC3, MAOB
D5261: NTRK1
BALICATIB: CTSK
ALOXISTATIN: CTSG, ATXN2
TROMETHAMINE: AMD1
CPS4: ACE2
BAY-545: ADORA2B
PEGARGIMINASE: ASS1
TPL2 KINASE INHIBITOR: MAP3K8
STK16-IN-1: STK16, PIK3CD, MTOR, PIK3CG
NOC-ATE: SSTR3, SSTR5, SSTR2
DICHLORVOS: CXCL8, GMNN, NFE2L2, AR
  An alkenyl phosphate that is the 2,2-dichloroethenyl ester of dimethyl phosphate. (Chemical Entities of Biological Interest Ontology, CHEBI_34690)
20-HETE: TRPC6
  A HETE that consists of arachidonic acid bearing a hydroxy substituent at position 20. (Chemical Entities of Biological Interest Ontology, CHEBI_34306)
DECAMETHONIUM: ARSA, CHRNA2, CHRNA1
  A quaternary ammonium ion that is a depolarising muscle relaxant whose structure comprises a decane-1,10-diamine core in which each amino group carries three methyl substituents. (Chemical Entities of Biological Interest Ontology, CHEBI_41934)
RAUWOLFIA SERPENTINA: ADRA2B, ADRA1B, ADRA1D, ADRA2A, ADRA2C, ADRA1A
REPROTEROL: ADRB2
ALACHLOR: ESR1, NFE2L2, AR
  An aromatic amide that is N-(2,6-diethylphenyl)acetamide substituted by a methoxymethyl group at at the nitrogen atom while one of the hydrogens of the methyl group has been replaced by a chlorine atom. (Chemical Entities of Biological Interest Ontology, CHEBI_2533)
ICATIBANT: BDKRB2, BDKRB1
NB-ACTIVATOR-76: KCNK10
SENREBOTASE: ADRA2B, ADRA1B, ADRA1D, ADRA2A, ADRA2C, ADRA1A
GROWTH DIFFERENTIATION FACTOR 15: GFRAL
DABRAFENIB MESYLATE: BRAF
TRELANSERIN: HTR1B, HTR2A, AR
